Phenotype: protein/peptide modification: decreased (nocodazole)
Species: Saccharomyces cerevisiae S288C
Database: Saccharomyces Genome Database phenotype annotations
Parent terms: is a protein/peptide modification: decreased

Genes whose perturbation gives this phenotype (4):
- MEC1 (protein kinase MEC1): null, classical genetics, decreased phosphorylation of Cdc13p at S249 and/or S255 (telomerase recruitment domain) during the G PMID:25387524
- TEL1 (DNA-binding protein kinase TEL1): null, classical genetics, decreased phosphorylation of Cdc13p at S249 and/or S255 (telomerase recruitment domain) during the G PMID:25387524
- CLB2 (B-type cyclin CLB2): null, classical genetics, metaphase arrested, phosphoryation decreased PMID:22185758
- IPL1 (aurora kinase): conditional, classical genetics, large decrease in the phosphorylation of Cdc13p at S314 during the the G2/M phase transition in noco PMID:25387524
